CHLORPROPAMIDE
Homo sapiens, DGIdb

Targets (11):
- ABCC8 (ATP binding cassette subfamily C member 8): blocker, inhibitor; ChEMBL, GuideToPharmacology
- CYP1A2 (cytochrome P450 family 1 subfamily A member 2): DTC
- CYP2C19 (cytochrome P450 family 2 subfamily C member 19): DTC
- CYP2C9 (cytochrome P450 family 2 subfamily C member 9): DTC
- CYP2D6 (cytochrome P450 family 2 subfamily D member 6 (gene/pseudogene)): DTC
- CYP3A4 (cytochrome P450 family 3 subfamily A member 4): DTC
- G6PD (glucose-6-phosphate dehydrogenase): FDA, PharmGKB
- KCNJ1 (potassium inwardly rectifying channel subfamily J member 1): TEND, TdgClinicalTrial
- KCNJ10 (potassium inwardly rectifying channel subfamily J member 10): TTD
- KCNJ11 (potassium inwardly rectifying channel subfamily J member 11): blocker; ChEMBL
- NFKB1 (nuclear factor kappa B subunit 1): DTC
